Organism: Homo sapiens
Source: Harmonizome dataset Reactome Pathways 2024
Set type: pathway
Association: protein-pathway associations from curated pathways
Measurement: association by literature curation

Genes (7):
ACTB CD44 IGF2 IGF2BP1 IGF2BP2 IGF2BP3 MYC

Set: Insulin-like Growth Factor-2 mRNA Binding Proteins (IGF2BPs/IMPs/VICKZs) bind RNA
Link: https://reactome.org/PathwayBrowser/#/R-HSA-428359
